GO term: titin Z domain binding
Species: Macaca mulatta
Database: Gene Ontology annotations
Description: Binding to a titin Z protein domain, which recognizes and binds to the C-terminal calmodulin-like domain of alpha-actinin-2 (Act-EF34), adopts a helical structure, and binds in a groove formed by the two planes between the helix pairs of Act-EF34.
Identifier: GO:0070080
Synonyms: Z repeat domain binding
Parent terms: is a protein domain specific binding
Aspect: molecular function
Evidence codes: IEA electronic annotation

Genes annotated directly (1):
- ACTN2 (actinin alpha 2): enables, IEA
